Organism: Pseudomonas aeruginosa PAO1
Source: Gene Ontology annotations
Aspect: biological process
Evidence codes: IBA biological aspect of ancestor; IDA direct assay

Genes annotated directly (3):
- ndk (nucleoside diphosphate kinase): involved in, IBA
- sucC (succinyl-CoA ligase subunit beta): involved in, IDA PMID:10671455
- sucD (succinyl-CoA ligase subunit alpha): involved in, IDA PMID:10671455

Further genes annotated to more specific terms (16):
- PA0141 (hypothetical protein)
- PA2268 (hypothetical protein)
- atpH (ATP synthase subunit delta)
- atpB (ATP synthase subunit A)
- PA1697 (type III secretion system ATPase)
- atpD (ATP synthase subunit beta)
- pyrG (CTP synthetase)
- atpG (ATP synthase subunit gamma)
- atpE (ATP synthase subunit C)
- atpC (ATP synthase subunit epsilon)
- PA2428 (hypothetical protein)
- pyrH (uridylate kinase)
- atpA (ATP synthase subunit alpha)
- guaB (inosine 5'-monophosphate dehydrogenase)
- atpF (ATP synthase subunit B)
- fliI (flagellum-specific ATP synthase)

GO term: nucleoside triphosphate biosynthetic process
The chemical reactions and pathways resulting in the formation of a nucleoside triphosphate, a compound consisting of a nucleobase linked to a deoxyribose or ribose sugar esterified with triphosphate on the sugar.
Identifier: GO:0009142
Synonyms: nucleoside triphosphate anabolism; nucleoside triphosphate biosynthesis; nucleoside triphosphate formation; nucleoside triphosphate synthesis
Parent terms: is a biosynthetic process; is a nucleoside triphosphate metabolic process
Child terms with annotated genes: GTP biosynthetic process (4); UTP biosynthetic process (1); CTP biosynthetic process (4); ATP biosynthetic process (10)
